Organism: Rattus norvegicus
Source: Reactome, Enrichment Map gene sets
Note: members projected from human orthologs

Genes (46):
Adrm1 Agmat Amd1 Azin1 Azin2 Nqo1 Oaz1 Oaz2 Oaz3 Odc1 Paox Psma1 Psma2 Psma3 Psma4 Psma5 Psma6 Psma7 Psmb1 Psmb2 Psmb3 Psmb4 Psmb5 Psmb6 Psmb6l1
Psmb7 Psmc1 Psmc2 Psmc3 Psmc4 Psmc5 Psmc6 Psmd1 Psmd11 Psmd12 Psmd13 Psmd14 Psmd2 Psmd3 Psmd6 Psmd7 Psmd8 Sat1 Smox Sms Srm

Pathway: Metabolism of polyamines
Identifier: 10183841
